# forebrain radial glial cell differentiation (GO:0021861)

Organism: Homo sapiens
Source: miEAA, GO Annotations indirect mature

microRNAs (94):
hsa-miR-450a-1-3p hsa-miR-4772-3p hsa-miR-6829-3p hsa-miR-33a-3p hsa-miR-3913-5p hsa-miR-1307-3p hsa-miR-377-5p hsa-miR-4254 hsa-miR-6788-5p hsa-miR-939-3p hsa-miR-4485-5p hsa-miR-887-5p hsa-miR-6745 hsa-miR-23a-5p hsa-miR-296-3p hsa-miR-1273h-5p hsa-miR-3689c hsa-miR-640 hsa-miR-1234-3p hsa-miR-30c-1-3p hsa-miR-6780a-5p hsa-miR-222-3p hsa-miR-4514 hsa-miR-4728-5p hsa-miR-4269
hsa-miR-410-3p hsa-miR-6807-5p hsa-miR-765 hsa-miR-4692 hsa-miR-7107-5p hsa-miR-1281 hsa-miR-30b-3p hsa-miR-6799-5p hsa-miR-381-5p hsa-miR-3156-5p hsa-miR-1293 hsa-miR-6715b-5p hsa-miR-5571-5p hsa-miR-1245a hsa-miR-6766-5p hsa-miR-92a-3p hsa-miR-7106-5p hsa-miR-8079 hsa-miR-658 hsa-miR-23a-3p hsa-miR-25-5p hsa-miR-4279 hsa-miR-3165 hsa-miR-6883-5p hsa-miR-6756-5p
hsa-miR-6741-3p hsa-miR-30c-2-3p hsa-miR-524-5p hsa-miR-3689b-3p hsa-miR-455-3p hsa-miR-3122 hsa-miR-6513-5p hsa-miR-6790-3p hsa-miR-9-5p hsa-miR-6499-3p hsa-miR-4483 hsa-miR-1233-5p hsa-miR-6852-5p hsa-miR-4443 hsa-miR-6783-3p hsa-miR-3612 hsa-miR-23b-5p hsa-miR-34c-3p hsa-miR-6748-5p hsa-miR-1343-3p hsa-miR-6513-3p hsa-miR-363-5p hsa-miR-6742-3p hsa-miR-6086 hsa-miR-7161-3p
hsa-let-7b-5p hsa-miR-660-3p hsa-miR-4638-5p hsa-miR-199b-5p hsa-miR-6821-3p hsa-miR-650 hsa-miR-9-3p hsa-miR-6785-5p hsa-miR-6516-5p hsa-miR-4742-5p hsa-miR-6769b-5p hsa-miR-4308 hsa-miR-4284 hsa-miR-6769a-5p hsa-miR-6890-3p hsa-miR-3689a-3p hsa-miR-149-3p hsa-miR-6791-3p hsa-miR-6779-5p
